Compound: PD027765
Species: Homo sapiens
Database: Probes & Drugs

Targets (7):
- ALDH1A1 (aldehyde dehydrogenase 1 family member A1): biochemical pActivity 6.15
- CYP1A2 (cytochrome P450 family 1 subfamily A member 2): biochemical pActivity 5.6
- CYP2D6 (cytochrome P450 family 2 subfamily D member 6 (gene/pseudogene)): biochemical pActivity 6.1
- HIF1A (hypoxia inducible factor 1 subunit alpha): biochemical pActivity 5.4
- PTPN11 (protein tyrosine phosphatase non-receptor type 11): biochemical pActivity 4.9
- RAD52 (RAD52 DNA repair protein): biochemical pActivity 5.39
- TP53 (tumor protein p53): biochemical pActivity 5.2
